Organism: Homo sapiens
Source: DisGeNET, all sources
Class: Disease or Syndrome

Score 0.3 or more (8):
ABCB4, ATP8B1, ABCB11, ABCC2, NR1H4, TNF, VCAM1, ABCG8

Score below 0.1, mostly text-mined (92):
- GGTLC1 (gamma-glutamyltransferase light chain 1)
- LOC102724197 (inactive glutathione hydrolase 2)
- GPT (glutamic--pyruvic transaminase)
- NR1I2 (nuclear receptor subfamily 1 group I member 2)
- F2R (coagulation factor II thrombin receptor)
- MMP2 (matrix metallopeptidase 2)
- MMP9 (matrix metallopeptidase 9)
- TERC (telomerase RNA component)
- ABCG2 (ATP binding cassette subfamily G member 2 (JR blood group))
- PPARG (peroxisome proliferator activated receptor gamma)
- ABCC3 (ATP binding cassette subfamily C member 3)
- XPR1 (xenotropic and polytropic retrovirus receptor 1)
- FGF19 (fibroblast growth factor 19)
- ERP29 (endoplasmic reticulum protein 29)
- GPBAR1 (G protein-coupled bile acid receptor 1)
- ACTG2 (actin gamma 2, smooth muscle)
- ADRA1A (adrenoceptor alpha 1A)
- ADRA2B (adrenoceptor alpha 2B)
- ALB (albumin)
- APOE (apolipoprotein E)
- AVP (arginine vasopressin)
- BRS3 (bombesin receptor subtype 3)
- CD59 (CD59 molecule (CD59 blood group))
- CHI3L1 (chitinase 3 like 1)
- CRHR1 (corticotropin releasing hormone receptor 1)
- ACE (angiotensin I converting enzyme)
- EDNRA (endothelin receptor type A)
- GABRA2 (gamma-aminobutyric acid type A receptor subunit alpha2)
- GPR42 (G protein-coupled receptor 42)
- HLA-A (major histocompatibility complex, class I, A)
- HLA-B (major histocompatibility complex, class I, B)
- HLA-C (major histocompatibility complex, class I, C)
- HLA-DPB1 (major histocompatibility complex, class II, DP beta 1)
- HLA-DRB1 (major histocompatibility complex, class II, DR beta 1)
- HPRT1 (hypoxanthine phosphoribosyltransferase 1)
- IFNG (interferon gamma)
- IL1B (interleukin 1 beta)
- IL4 (interleukin 4)
- IL6 (interleukin 6)
- IL17A (interleukin 17A)
- IL18 (interleukin 18)
- KIFC3 (kinesin family member C3)
- NFE2L2 (NFE2 like bZIP transcription factor 2)
- NOS2 (nitric oxide synthase 2)
- NPY (neuropeptide Y)
- OXTR (oxytocin receptor)
- PAPPA (pappalysin 1)
- PLA2G1B (phospholipase A2 group IB)
- PLA2G2A (phospholipase A2 group IIA)
- RRAS (RAS related)
- SLC10A1 (solute carrier family 10 member 1)
- SLCO1A2 (solute carrier organic anion transporter family member 1A2)
- SSTR4 (somatostatin receptor 4)
- TNNI3 (troponin I3, cardiac type)
- TPT1 (tumor protein, translationally-controlled 1)
- UCN (urocortin)
- YWHAZ (tyrosine 3-monooxygenase/tryptophan 5-monooxygenase activation protein zeta)
- PLA2G6 (phospholipase A2 group VI)
- HDAC3 (histone deacetylase 3)
- CDK5R1 (cyclin dependent kinase 5 regulatory subunit 1)
- LPAR2 (lysophosphatidic acid receptor 2)
- TJP2 (tight junction protein 2)
- PRDX6 (peroxiredoxin 6)
- PUM1 (pumilio RNA binding family member 1)
- NR1I3 (nuclear receptor subfamily 1 group I member 3)
- ABCB6 (ATP binding cassette subfamily B member 6 (LAN blood group))
- SLCO1B1 (solute carrier organic anion transporter family member 1B1)
- CXCR6 (C-X-C motif chemokine receptor 6)
- PTGES3 (prostaglandin E synthase 3)
- TMED10 (transmembrane p24 trafficking protein 10)
- RASSF1 (Ras association domain family member 1)
- SIRT1 (sirtuin 1)
- FAM215A (family with sequence similarity 215 member A)
- POU2F3 (POU class 2 homeobox 3)
- SLC17A5 (solute carrier family 17 member 5)
- FETUB (fetuin B)
- ISYNA1 (inositol-3-phosphate synthase 1)
- WDR11 (WD repeat domain 11)
- ANGPTL8 (angiopoietin like 8)
- ACKR3 (atypical chemokine receptor 3)
- KLHL1 (kelch like family member 1)
- PNPLA3 (patatin like domain 3, 1-acylglycerol-3-phosphate O-acyltransferase)
- RBM45 (RNA binding motif protein 45)
- KLB (klotho beta)
- TMED10P1 (transmembrane p24 trafficking protein 10 pseudogene 1)
- IL31 (interleukin 31)
- MIR148A (microRNA 148a)
- SYCE1L (synaptonemal complex central element protein 1 like)
- MIR1182 (microRNA 1182)
- LINC02210-CRHR1 (LINC02210-CRHR1 readthrough)
- LINC02527 (long independently transcribed non-coding RNA 2527)
- H3P17 (H3 histone pseudogene 17)

Disease: Cholestasis of pregnancy
UMLS: C0268318
